# L-histidine import across plasma membrane

Organism: Gallus gallus
Source: Gene Ontology annotations
Aspect: biological process
Evidence codes: IEA electronic annotation

The directed movement of L-histidine from outside of a cell, across the plasma membrane and into the cytosol.

Genes annotated directly (1):
- SLC7A1 (solute carrier family 7 member 1): involved in, IEA

Identifier: GO:1903810
Synonyms: L-histidine import into cell
Parent terms: is a L-histidine transmembrane transport; is a amino acid import across plasma membrane
